# Photodynamic therapy-induced NF-kB survival signaling

Organism: Homo sapiens
Source: miEAA, miRPathDB WikiPathways mature

microRNAs (52):
- hsa-miR-138-5p
- hsa-miR-155-5p
- hsa-miR-497-5p
- hsa-miR-146b-5p
- hsa-miR-4483
- hsa-miR-133b
- hsa-miR-98-5p
- hsa-miR-16-1-3p
- hsa-miR-199a-5p
- hsa-miR-143-3p
- hsa-miR-630
- hsa-miR-101-3p
- hsa-miR-204-5p
- hsa-miR-29a-3p
- hsa-miR-646
- hsa-miR-126-3p
- hsa-miR-9-5p
- hsa-miR-451a
- hsa-miR-145-5p
- hsa-miR-4677-3p
- hsa-miR-6866-5p
- hsa-miR-503-5p
- hsa-miR-29c-3p
- hsa-miR-452-5p
- hsa-miR-942-3p
- hsa-miR-203a-5p
- hsa-miR-106a-5p
- hsa-miR-146a-5p
- hsa-miR-34a-5p
- hsa-miR-4524a-5p
- hsa-miR-365a-3p
- hsa-miR-491-5p
- hsa-miR-1273h-3p
- hsa-miR-223-3p
- hsa-miR-1293
- hsa-miR-503-3p
- hsa-miR-199a-3p
- hsa-miR-135a-5p
- hsa-miR-4261
- hsa-miR-4746-3p
- hsa-miR-708-5p
- hsa-miR-3940-3p
- hsa-miR-135b-5p
- hsa-miR-494-3p
- hsa-miR-9-3p
- hsa-miR-195-5p
- hsa-miR-203a-3p
- hsa-miR-206
- hsa-miR-29b-3p
- hsa-miR-4524b-5p
- hsa-miR-892b
- hsa-miR-21-5p
